Curated Gene Ontology annotations of one organism
Evidence codes: IDA direct assay; IPI physical interaction; ISS sequence or structural similarity

host cell Golgi apparatus (cellular component, GO:0044177)
- N (Nucleoprotein): located in, ISS
- L (RNA-directed RNA polymerase L): located in, ISS

host cell cytoplasm (cellular component, GO:0030430)
- N: located in, ISS

host cell endoplasmic reticulum (cellular component, GO:0044165)
- L: located in, ISS

host cell endoplasmic reticulum-Golgi intermediate compartment (cellular component, GO:0044172)
- N: located in, ISS
- L: located in, ISS

host cell nucleus (cellular component, GO:0042025)
- N: located in, ISS

RNA-templated viral transcription (biological process, GO:0039696)
- L: involved in, ISS

negative stranded viral RNA replication (biological process, GO:0039689)
- L: involved in, ISS

symbiont-mediated suppression of host cytoplasmic pattern recognition receptor signaling pathway via inhibition of RIG-I activity (biological process, GO:0039540)
- NSS (Non-structural protein NS-S): involved in, IDA PMID:23552410

protein binding (molecular function, GO:0005515)
- NSS: enables, IPI with UniProtKB:O95786 PMID:23552410

Organism: Toscana virus
